Organism: Homo sapiens
Source: DSigDB
Evidence: PubChem bioassay activity

Targets (2):
- VDR (vitamin D receptor): Potency 50.1187 uM
- AHR (aryl hydrocarbon receptor): AhR Potency (uM) 11.7379 uM; Potency 19.3312 uM

Compound: DICHLOFENTHION
